# NON RARE IN EUROPE: Partial color blindness, deutan type ORPHA:319698

Organism: Homo sapiens
Source: Enrichr library Orphanet Augmented 2021
Set type: genes associated with a disease
Resource: http://www.orphadata.org/

Genes (101):
- ANKRD33 (ankyrin repeat domain 33)
- ASH2LP1 (ASH2L pseudogene 1)
- BSPH1 (binder of sperm protein homolog 1)
- C7orf33 (chromosome 7 open reading frame 33)
- CABP2 (calcium binding protein 2)
- DEFB119 (defensin beta 119)
- DUX4L21 (double homeobox 4 like 21 (pseudogene))
- DUX4L7 (double homeobox 4 like 7 (pseudogene))
- ELSPBP1 (epididymal sperm binding protein 1)
- FABP12 (fatty acid binding protein 12)
- FAM231C
- FAM47B (family with sequence similarity 47 member B)
- FAM90A23 (family with sequence similarity 90 member A23)
- FAM90A9 (family with sequence similarity 90 member A9)
- GJA10 (gap junction protein alpha 10)
- GNAT1 (G protein subunit alpha transducin 1)
- GNAT2 (G protein subunit alpha transducin 2)
- GNL2P1 (G protein nucleolar 2 pseudogene 1)
- GOLGA2P1 (GOLGA2 pseudogene 1)
- GUCA1C (guanylate cyclase activator 1C)
- GUCY2F (guanylate cyclase 2F, retinal)
- LACTBL1 (lactamase beta like 1)
- LRIT1 (leucine rich repeat, Ig-like and transmembrane domains 1)
- LRIT2 (leucine rich repeat, Ig-like and transmembrane domains 2)
- MIOXP1 (myo-inositol oxygenase pseudogene 1)
- NPVF (neuropeptide VF precursor)
- OPN1LW (opsin 1, long wave sensitive)
- OPN1MW (opsin 1, medium wave sensitive)
- OPN1MW2 (opsin 1, medium wave sensitive 2)
- OPN1MW3 (opsin 1, medium wave sensitive 3)
- OR10A7 (olfactory receptor family 10 subfamily A member 7)
- OR10H3 (olfactory receptor family 10 subfamily H member 3)
- OR10H4 (olfactory receptor family 10 subfamily H member 4)
- OR10J3 (olfactory receptor family 10 subfamily J member 3 (gene/pseudogene))
- OR11H1 (olfactory receptor family 11 subfamily H member 1)
- OR11H2 (olfactory receptor family 11 subfamily H member 2)
- OR14J1 (olfactory receptor family 14 subfamily J member 1)
- OR1D2 (olfactory receptor family 1 subfamily D member 2)
- OR1D3P (olfactory receptor family 1 subfamily D member 3 pseudogene)
- OR1D4 (olfactory receptor family 1 subfamily D member 4)
- OR1I1 (olfactory receptor family 1 subfamily I member 1)
- OR1L1 (olfactory receptor family 1 subfamily L member 1)
- OR1S2 (olfactory receptor family 1 subfamily S member 2)
- OR2J1 (olfactory receptor family 2 subfamily J member 1)
- OR2M2 (olfactory receptor family 2 subfamily M member 2)
- OR2M3 (olfactory receptor family 2 subfamily M member 3)
- OR2M5 (olfactory receptor family 2 subfamily M member 5)
- OR2M7 (olfactory receptor family 2 subfamily M member 7)
- OR2T12 (olfactory receptor family 2 subfamily T member 12)
- OR2T4 (olfactory receptor family 2 subfamily T member 4)
- OR2T7 (olfactory receptor family 2 subfamily T member 7 (gene/pseudogene))
- OR2V2 (olfactory receptor family 2 subfamily V member 2)
- OR4D2 (olfactory receptor family 4 subfamily D member 2)
- OR4M1 (olfactory receptor family 4 subfamily M member 1)
- OR51A4 (olfactory receptor family 51 subfamily A member 4)
- OR5P3 (olfactory receptor family 5 subfamily P member 3)
- OR6B2 (olfactory receptor family 6 subfamily B member 2)
- OR6B3 (olfactory receptor family 6 subfamily B member 3)
- OR6K2 (olfactory receptor family 6 subfamily K member 2)
- OR7C2 (olfactory receptor family 7 subfamily C member 2)
- OR7D4 (olfactory receptor family 7 subfamily D member 4)
- OR7E89P (olfactory receptor family 7 subfamily E member 89 pseudogene)
- OR8U3 (olfactory receptor family 8 subfamily U member 3)
- OR9Q2 (olfactory receptor family 9 subfamily Q member 2)
- PCARE (photoreceptor cilium actin regulator)
- PDE6H (phosphodiesterase 6H)
- PDZPH1P (PDZ and pleckstrin homology domains 1, pseudogene)
- POM121L3P (POM121 transmembrane nucleoporin like 3, pseudogene)
- POM121L8P (POM121 transmembrane nucleoporin like 8, pseudogene)
- PRAMEF27 (PRAME family member 27)
- PRR20A (proline rich 20A)
- PRR20B (proline rich 20B)
- PRR20D (proline rich 20D)
- PRR20E (proline rich 20E)
- PRR21 (proline rich 21)
- PSKH2 (protein serine kinase H2)
- RAX (retina and anterior neural fold homeobox)
- RBP3 (retinol binding protein 3)
- REXO1L6P (REXO1 like 6, pseudogene)
- REXO1L8P (REXO1 like 8, pseudogene)
- RHO (rhodopsin)
- RS1 (retinoschisin 1)
- SAMD7 (sterile alpha motif domain containing 7)
- SAP18P2 (SAP18 pseudogene 2)
- SNRPCP1 (small nuclear ribonucleoprotein polypeptide C pseudogene 1)
- SPATA31A3 (SPATA31 subfamily A member 3)
- SPATA31B1P (SPATA31 subfamily B member 1, pseudogene)
- SPATA31D3 (SPATA31 subfamily D member 3)
- SPATA31D4 (SPATA31 subfamily D member 4)
- SUN5 (Sad1 and UNC84 domain containing 5)
- TAS1R2 (taste 1 receptor member 2)
- TBC1D3P3 (TBC1 domain family member 3 pseudogene 3)
- TEX28 (testis expressed 28)
- TMEM244 (transmembrane protein 244)
- TPRX2 (tetrapeptide repeat homeobox 2)
- TRIM64C (tripartite motif containing 64C)
- TRIM64DP (tripartite motif containing 64D, pseudogene)
- UBTFL2 (UBTF like 2 (pseudogene))
- USP17L16P (ubiquitin specific peptidase 17 like family member 16, pseudogene)
- VSX2 (visual system homeobox 2)
- ZPBP (zona pellucida binding protein)
